Organism: Homo sapiens
Source: Harmonizome dataset GO Molecular Function Annotations 2023
Set type: molecular function
Association: gene-molecular function associations from curated gene annotations
Measurement: association by literature curation

Genes (9):
- DNAJC10 (DnaJ heat shock protein family (Hsp40) member C10)
- GLRX (glutaredoxin)
- GLRX2 (glutaredoxin 2)
- PDIA2 (protein disulfide isomerase family A member 2)
- PDIA3 (protein disulfide isomerase family A member 3)
- TMX1 (thioredoxin related transmembrane protein 1)
- TMX2 (thioredoxin related transmembrane protein 2)
- TMX4 (thioredoxin related transmembrane protein 4)
- TXNL1 (thioredoxin like 1)

Gene set: disulfide oxidoreductase activity
Catalysis of the reaction: substrate with reduced sulfide groups = substrate with oxidized disulfide bonds. (Gene Ontology, GO_0015036)
Link: http://amigo.geneontology.org/amigo/term/GO:0015036
